Organism: Mus musculus
Source: Alliance of Genome Resources disease annotations
Evidence codes: IEA electronic annotation

Associated genes (1):
- Ppp1cb (protein phosphatase 1 catalytic subunit beta): implicated via orthology, IEA based on PPP1CB (Hsa)

Disease: Noonan syndrome-like disorder with loose anagen hair 2
A Noonan syndrome-like disorder with loose anagen hair that has material basis in heterozygous mutation in the PPP1CB gene on chromosome 2p23.
Identifier: DOID:0080693
Synonyms: NSLH2; PPP1CB-RELATED CONDITION
Parent terms: is a Noonan syndrome-like disorder with loose anagen hair
